# UCCAGUU

Organism: Rattus norvegicus
Source: miEAA, miRBase Seed family mature

microRNAs (1):
rno-miR-145-5p
